Status Epilepticus, Subclinical
Homo sapiens, DisGeNET, curated associations

UMLS: C0751522
Class: Disease or Syndrome

Associated genes (67):
- ANK3 (ankyrin 3): score 0.30; CTD; 1 papers
- AQP4 (aquaporin 4): score 0.30; CTD; 1 papers
- ATP2A2 (ATPase sarcoplasmic/endoplasmic reticulum Ca2+ transporting 2): score 0.30; CTD; 1 papers
- BDNF (brain derived neurotrophic factor): score 0.30; CTD; 2 papers
- CASP1 (caspase 1): score 0.30; CTD; 1 papers
- CASP3 (caspase 3): score 0.30; CTD; 2 papers
- CASP8 (caspase 8): score 0.30; CTD; 1 papers
- CAT (catalase): score 0.30; CTD; 4 papers
- CD40 (CD40 molecule): score 0.30; CTD; 1 papers
- CDH2 (cadherin 2): score 0.30; CTD; 1 papers
- CCR3 (C-C motif chemokine receptor 3): score 0.30; CTD; 1 papers
- CCR7 (C-C motif chemokine receptor 7): score 0.30; CTD; 1 papers
- CCR8 (C-C motif chemokine receptor 8): score 0.30; CTD; 1 papers
- ABCC2 (ATP binding cassette subfamily C member 2): score 0.30; CTD; 1 papers
- CNR1 (cannabinoid receptor 1): score 0.30; CTD; 1 papers
- CRH (corticotropin releasing hormone): score 0.30; CTD; 1 papers
- DMD (dystrophin): score 0.30; CTD; 1 papers
- EIF2S1 (eukaryotic translation initiation factor 2 subunit alpha): score 0.30; CTD; 1 papers
- EPO (erythropoietin): score 0.30; CTD; 2 papers
- PTK2B (protein tyrosine kinase 2 beta): score 0.30; CTD; 1 papers
- FOS (Fos proto-oncogene, AP-1 transcription factor subunit): score 0.30; CTD; 4 papers
- GAP43 (growth associated protein 43): score 0.30; CTD; 1 papers
- GDNF (glial cell derived neurotrophic factor): score 0.30; CTD; 2 papers
- CCR10 (C-C motif chemokine receptor 10): score 0.30; CTD; 1 papers
- GRIA2 (glutamate ionotropic receptor AMPA type subunit 2): score 0.30; CTD; 1 papers
- GRM1 (glutamate metabotropic receptor 1): score 0.30; CTD; 2 papers
- GRM5 (glutamate metabotropic receptor 5): score 0.30; CTD; 2 papers
- HMOX1 (heme oxygenase 1): score 0.30; CTD; 1 papers
- HSPB1 (heat shock protein family B (small) member 1): score 0.30; CTD; 1 papers
- IL1RN (interleukin 1 receptor antagonist): score 0.30; CTD; 1 papers
- JUN (Jun proto-oncogene, AP-1 transcription factor subunit): score 0.30; CTD; 1 papers
- JUNB (JunB proto-oncogene, AP-1 transcription factor subunit): score 0.30; CTD; 1 papers
- JUND (JunD proto-oncogene, AP-1 transcription factor subunit): score 0.30; CTD; 1 papers
- KCNMA1 (potassium calcium-activated channel subfamily M alpha 1): score 0.30; CTD; 1 papers
- LAMP2 (lysosome associated membrane protein 2): score 0.30; CTD; 1 papers
- MEF2C (myocyte enhancer factor 2C): score 0.30; CTD; 1 papers
- NGF (nerve growth factor): score 0.30; CTD; 2 papers
- NOS1 (nitric oxide synthase 1): score 0.30; CTD; 1 papers
- NOS2 (nitric oxide synthase 2): score 0.30; CTD; 1 papers
- NTF3 (neurotrophin 3): score 0.30; CTD; 1 papers
- NTRK2 (neurotrophic receptor tyrosine kinase 2): score 0.30; CTD; 2 papers
- NTRK3 (neurotrophic receptor tyrosine kinase 3): score 0.30; CTD; 1 papers
- EIF2AK2 (eukaryotic translation initiation factor 2 alpha kinase 2): score 0.30; CTD; 1 papers
- PTGS2 (prostaglandin-endoperoxide synthase 2): score 0.30; CTD; 1 papers
- RET (ret proto-oncogene): score 0.30; CTD; 1 papers
- SCN8A (sodium voltage-gated channel alpha subunit 8): score 0.30; CTD; 1 papers
- CCL2 (C-C motif chemokine ligand 2): score 0.30; CTD; 2 papers
- CCL3 (C-C motif chemokine ligand 3): score 0.30; CTD; 1 papers
- SLC8A1 (solute carrier family 8 member A1): score 0.30; CTD; 1 papers
- SLC8A3 (solute carrier family 8 member A3): score 0.30; CTD; 1 papers
- SNTA1 (syntrophin alpha 1): score 0.30; CTD; 1 papers
- SRC (SRC proto-oncogene, non-receptor tyrosine kinase): score 0.30; CTD; 1 papers
- SSTR1 (somatostatin receptor 1): score 0.30; CTD; 1 papers
- SSTR2 (somatostatin receptor 2): score 0.30; CTD; 1 papers
- SSTR3 (somatostatin receptor 3): score 0.30; CTD; 1 papers
- SSTR4 (somatostatin receptor 4): score 0.30; CTD; 1 papers
- SSTR5 (somatostatin receptor 5): score 0.30; CTD; 1 papers
- TNF (tumor necrosis factor): score 0.30; CTD; 1 papers
- VEGFA (vascular endothelial growth factor A): score 0.30; CTD; 1 papers
- PDXK (pyridoxal kinase): score 0.30; CTD; 1 papers
- KCNK5 (potassium two pore domain channel subfamily K member 5): score 0.30; CTD; 1 papers
- BECN1 (beclin 1): score 0.30; CTD; 1 papers
- EIF2AK3 (eukaryotic translation initiation factor 2 alpha kinase 3): score 0.30; CTD; 1 papers
- CCR9 (C-C motif chemokine receptor 9): score 0.30; CTD; 1 papers
- PNPO (pyridoxamine 5'-phosphate oxidase): score 0.30; CTD; 1 papers
- SLC12A5 (solute carrier family 12 member 5): score 0.30; CTD; 1 papers
- CCR2 (C-C motif chemokine receptor 2): score 0.30; CTD; 2 papers
